Organism: Homo sapiens
Source: Harmonizome dataset GeneRIF Biological Term Annotations
Set type: biological term
Association: gene-biological term associations from literature-supported statements describing functions of genes
Measurement: association by literature curation

Genes (45):
ATXN1, CDC14B, CDK13, CDKN2A, CHD7, CHEK1, COIL, DGCR8, DHX9, DTL, FZR1, KIF4A, LMNB1, MAPK1, MAPK3, MPG, MTOR, MYBBP1A, MYC, NEDD8, NKRF, NONO, NPM1, NUP98, PARP1,
PHF6, PLK1, RARA, RELA, RPL11, RPTOR, SENP3, SETX, SFPQ, SNORD3A, SRSF1, TERT, TOP1, TP53, UBN1, UBQLN1, UHRF1, WRN, XRN2, ZNF451

Gene list: nucleoplasm
That part of the nuclear content other than the chromosomes or the nucleolus. (Gene Ontology, GO_0005654)
